Organism: Homo sapiens
Source: Harmonizome dataset GeneRIF Biological Term Annotations
Set type: biological term
Association: gene-biological term associations from literature-supported statements describing functions of genes
Measurement: association by literature curation

Genes (16):
- NF1 (neurofibromin 1)
- ASCL1 (achaete-scute family bHLH transcription factor 1)
- NEWENTRY
- PDGFRA (platelet derived growth factor receptor alpha)
- ATOH1 (atonal bHLH transcription factor 1)
- STAT1 (signal transducer and activator of transcription 1)
- BTG2 (BTG anti-proliferation factor 2)
- EGFR (epidermal growth factor receptor)
- CDKN1A (cyclin dependent kinase inhibitor 1A)
- WWTR1 (WW domain containing transcription regulator 1)
- RB1 (RB transcriptional corepressor 1)
- POU4F3 (POU class 4 homeobox 3)
- IDH1 (isocitrate dehydrogenase (NADP(+)) 1)
- PDGFRB (platelet derived growth factor receptor beta)
- MYCN (MYCN proto-oncogene, bHLH transcription factor)
- BMI1 (BMI1 proto-oncogene, polycomb ring finger)

Gene list: proneural
